negative regulation of lymphocyte apoptotic process
Mus musculus, Gene Ontology annotations

Any process that stops, prevents, or reduces the frequency, rate or extent of lymphocyte death by apoptotic process.

Identifier: GO:0070229
Synonyms: down regulation of lymphocyte apoptosis; down-regulation of lymphocyte apoptosis; downregulation of lymphocyte apoptosis
Parent terms: is a regulation of lymphocyte apoptotic process; is a negative regulation of leukocyte apoptotic process
Regulates: negatively regulates lymphocyte apoptotic process
Child terms with annotated genes: negative regulation of B cell apoptotic process (24); negative regulation of T cell apoptotic process (28)
Aspect: biological process
Evidence codes: IDA direct assay

Genes annotated directly (1):
- Fcmr (Fc fragment of IgM receptor): acts upstream of or within, IDA PMID:15632112

Further genes annotated to more specific terms (51):
Ada, Arg2, Aurkb, Bcl10, Bcl2a1a, Blm, Bmp4, Ccl5, Cd27, Cd44, Cd74, Dock8, Efna1, Fadd, Foxp1, Gpam, Hif1a, Hsh2d, Ido1, Il2, Il7r, Irs2, Jak3, Mif, Mir106a,
Mir106b, Mir18b, Mir19b-1, Mir19b-2, Mir20b, Mir363, Mir92-1, Mir92-2, Mir93, Noc2l, Ormdl3, Pip, Pnp, Prkcq, Ptcra, Rag1, Rorc, Serpinb9, Slc39a10, Slc46a2, St3gal1, Sval2, Tnfrsf4, Tnfsf4, Tsc22d3,
Vhl
